Bone marrow_CT2_early Megakaryocyte
Homo sapiens, Harmonizome dataset HuBMAP ASCT+B Augmented with RNA-seq Coexpression

Set type: cell type
Association: gene-cell type associations from curated genetic association studies
Measurement: association by various assays and literature curation

Genes (7):
- ITGB3 (integrin subunit beta 3)
- PF4 (platelet factor 4)
- GATA2 (GATA binding protein 2)
- CAVIN2 (caveolae associated protein 2)
- FCER1A (Fc epsilon receptor Ia)
- PDLIM1 (PDZ and LIM domain 1)
- PLEK (pleckstrin)
